blue cone monochromacy
Mus musculus, Alliance of Genome Resources disease annotations

An achromatopsia that is characterized by severely impaired color discrimination, low visual acuity, nystagmus, photophobia due to the absence of functional long wavelength-sensitive and medium wavelength-sensitive cones in the retina and has material basis in alteration in the red (OPN1LW) and green (OPN1MW) visual pigment gene cluster on chromosome Xq28 or in the locus control region for the red and green pigment genes, located adjacent to and 5-prime of the pigment gene cluster.

Identifier: DOID:0050679
Synonyms: BCM; blue cone monochromatism; color blindness blue mono cone monochromatic type; CONE MONOCHROMATISM
Parent terms: is a X-linked recessive disease; is a achromatopsia
Evidence codes: IEA electronic annotation; TAS traceable author statement

Associated genes (1):
- Opn1mw (opsin 1 (cone pigments), medium-wave-sensitive (color blindness, deutan)): implicated via orthology, IEA based on OPN1LW (Hsa), OPN1MW (Hsa) | implicated, TAS (Opn1mw<tm1a(EUCOMM)Wtsi>) PMID:28751656
